Disease: osteochondrodysplasia
Species: Danio rerio
Database: Alliance of Genome Resources disease annotations
Description: A bone development disease that results in defective development of cartilage or bone.
Identifier: DOID:2256
Synonyms: cartilage development disorder; chondrodystrophic myotonia; chondrodystrophy; congenital anomaly of cartilage; late onset spondyloepiphyseal dysplasia; late spondyloepiphyseal dysplasia
Parent terms: is a bone development disease; is a cartilage disease
Child terms with annotated genes: campomelic dysplasia (2); asphyxiating thoracic dystrophy (21); acheiropody (1); acrocapitofemoral dysplasia (2); atelosteogenesis (3); Boomerang dysplasia (2); brachyolmia (2); schneckenbecken dysplasia (2); IMAGe syndrome (2); omodysplasia (3); hypoparathyroidism-retardation-dysmorphism syndrome (2); chondrodysplasia Blomstrand type (1); Desbuquois dysplasia (3); fibrochondrogenesis (3); hypertrichotic osteochondrodysplasia Cantu type (2); chondrodysplasia-pseudohermaphroditism syndrome (1); Leri-Weill dyschondrosteosis (2); Miura type epiphyseal chondrodysplasia (1); hypomyelinating leukodystrophy 26 (1); metaphyseal dysplasia (10); otospondylomegaepiphyseal dysplasia, autosomal recessive (1); spondyloepimetaphyseal dysplasia (44); pycnodysostosis (2); hypochondroplasia (1); achondrogenesis (4); hypochondrogenesis (2); Kniest dysplasia (2); pseudoachondroplasia (1); acromesomelic dysplasia (5); diaphyseal medullary stenosis with malignant fibrous histiocytoma (1); calvarial doughnut lesions with bone fragility (2); Ehlers-Danlos syndrome spondylodysplastic type 3 (1); progressive pseudorheumatoid arthropathy of childhood (1); Schwartz-Jampel syndrome 1 (1); Silverman-Handmaker type dyssegmental dysplasia (1); Wolcott-Rallison syndrome (1); acromicric dysplasia (3); CODAS syndrome (1); Beukes hip dysplasia (1); Marshall syndrome (2); metaphyseal dysplasia-maxillary hypoplasia-brachydactyly syndrome (2); osteoglophonic dysplasia (2); parastremmatic dwarfism (1); Greenberg dysplasia (1); Saul-Wilson syndrome (1); Eiken syndrome (1); otopalatodigital syndrome spectrum disorder (3); terminal osseous dysplasia (1); Schinzel type phocomelia (1); spondyloperipheral dysplasia (2); chondrodysplasia with joint dislocations gPAPP type (1); Ghosal hematodiaphyseal syndrome (1); spondyloepiphyseal dysplasia (16); spondylometaphyseal dysplasia (15); osteogenesis imperfecta (38); Ellis-Van Creveld syndrome (2); multiple epiphyseal dysplasia (12); thanatophoric dysplasia (4); cleidocranial dysplasia (10); acrodysostosis (3)
Evidence codes: IEA electronic annotation; TAS traceable author statement

Associated genes (59):
- atf2 (activating transcription factor 2): implicated via orthology, IEA based on Atf2 (Mmu)
- baxa (BCL2 associated X, apoptosis regulator a): marker via orthology, IEA based on BAX (Hsa)
- baxb (BCL2 associated X, apoptosis regulator b): marker via orthology, IEA based on BAX (Hsa)
- bcl2a (BCL2 apoptosis regulator a): marker via orthology, IEA based on BCL2 (Hsa)
- bcl2b (BCL2 apoptosis regulator b): marker via orthology, IEA based on BCL2 (Hsa)
- bmpr1ba (bone morphogenetic protein receptor type 1Ba): implicated via orthology, IEA based on BMPR1B (Hsa)
- bmpr1bb (bone morphogenetic protein receptor type 1Bb): implicated via orthology, IEA based on BMPR1B (Hsa)
- cbfb (core-binding factor subunit beta): implicated via orthology, IEA based on CBFB (Hsa)
- ccn2a (cellular communication network factor 2a): implicated, TAS PMID:39506047
- chst11 (carbohydrate sulfotransferase 11): implicated via orthology, IEA based on CHST11 (Hsa)
- chst3a (carbohydrate sulfotransferase 3a): implicated via orthology, IEA based on CHST3 (Hsa)
- chst3b (carbohydrate sulfotransferase 3b): implicated via orthology, IEA based on CHST3 (Hsa)
- col10a1a (collagen, type X, alpha 1a): implicated via orthology, IEA based on COL10A1 (Hsa)
- col10a1b (collagen, type X, alpha 1b): implicated via orthology, IEA based on COL10A1 (Hsa)
- col11a2 (collagen, type XI, alpha 2): implicated via orthology, IEA based on COL11A2 (Hsa)
- col2a1a (collagen, type II, alpha 1a): implicated via orthology, IEA based on COL2A1 (Hsa)
- col2a1b (collagen, type II, alpha 1b): implicated via orthology, IEA based on COL2A1 (Hsa)
- col9a1a (collagen, type IX, alpha 1a): implicated via orthology, IEA based on COL9A1 (Hsa)
- col9a1b (collagen, type IX, alpha 1b): implicated via orthology, IEA based on COL9A1 (Hsa)
- col9a2 (collagen type IX alpha 2 chain): implicated via orthology, IEA based on COL9A2 (Hsa)
- col9a3 (collagen, type IX, alpha 3): implicated via orthology, IEA based on COL9A3 (Hsa)
- comp (cartilage oligomeric matrix protein): implicated via orthology, IEA based on COMP (Hsa)
- cyp26b1 (cytochrome P450 family 26 subfamily B member 1): implicated, TAS (ti230g) PMID:22019272
- dym (dymeclin): implicated via orthology, IEA based on DYM (Hsa)
- extl3 (exostosin like glycosyltransferase 3): implicated via orthology, IEA based on EXTL3 (Hsa)
- fas (Fas cell surface death receptor): marker via orthology, IEA based on FAS (Hsa)
- flna (filamin A, alpha (actin binding protein 280)): implicated via orthology, IEA based on FLNA (Hsa)
- flnba (filamin B a): implicated via orthology, IEA based on FLNB (Hsa)
- flnbb (filamin B b): implicated via orthology, IEA based on FLNB (Hsa)
- golgb1 (golgin B1): implicated via orthology, IEA based on Golgb1 (Rno)
- hspg2 (heparan sulfate proteoglycan 2): implicated via orthology, IEA based on HSPG2 (Hsa)
- inppl1a (inositol polyphosphate phosphatase like 1a): implicated via orthology, IEA based on INPPL1 (Hsa)
- kif7 (kinesin family member 7): implicated via orthology, IEA based on KIF7 (Hsa)
- lifra (LIF receptor subunit alpha a): implicated via orthology, IEA based on LIFR (Hsa)
- lifrb (LIF receptor subunit alpha b): implicated via orthology, IEA based on LIFR (Hsa)
- matn3a (matrilin 3a): implicated via orthology, IEA based on MATN3 (Hsa)
- matn3b (matrilin 3b): implicated via orthology, IEA based on MATN3 (Hsa)
- mir140 (microRNA 140): implicated via orthology, IEA based on Mir140 (Mmu)
- mmp13a.1 (matrix metallopeptidase 13a, tandem duplicate 1): implicated via orthology, IEA based on MMP13 (Hsa)
- mmp13b (matrix metallopeptidase 13b): implicated via orthology, IEA based on MMP13 (Hsa)
- mmp9 (matrix metallopeptidase 9): implicated via orthology, IEA based on MMP9 (Hsa)
- nkx3-2 (NK3 homeobox 2): implicated via orthology, IEA based on NKX3-2 (Hsa)
- nppc (natriuretic peptide C): implicated via orthology, IEA based on Nppc (Mmu)
- pam16 (presequence translocase associated motor 16): implicated via orthology, IEA based on PAM16 (Sce)
- pth1r (parathyroid hormone 1 receptor): implicated via orthology, IEA based on PTH1R (Hsa)
- rnf146 (ring finger protein 146): implicated via orthology, IEA based on Rnf146 (Mmu)
- ryr1a (ryanodine receptor 1a (skeletal)): marker via orthology, IEA based on Ryr1 (Rno)
- ryr1b (ryanodine receptor 1b (skeletal)): marker via orthology, IEA based on Ryr1 (Rno)
- shox (shox homeobox): implicated via orthology, IEA based on SHOX (Hsa)
- slc10a7 (solute carrier family 10 member 7): implicated via orthology, IEA based on RCH1 (Sce)
- slc26a2 (solute carrier family 26 member 2): implicated via orthology, IEA based on SLC26A2 (Hsa)
- tapt1a (transmembrane anterior posterior transformation 1a): implicated via orthology, IEA based on TAPT1 (Hsa)
- tapt1b (transmembrane anterior posterior transformation 1b): implicated via orthology, IEA based on TAPT1 (Hsa)
- tgfb1a (transforming growth factor, beta 1a): implicated via orthology, IEA based on TGFB1 (Hsa)
- tgfb1b (transforming growth factor, beta 1b): implicated via orthology, IEA based on TGFB1 (Hsa)
- tgfb2 (transforming growth factor, beta 2): marker via orthology, IEA based on Tgfb2 (Rno)
- tgfbr1a (transforming growth factor, beta receptor 1 a): implicated via orthology, IEA based on Tgfbr1 (Rno)
- tgfbr1b (transforming growth factor, beta receptor 1 b): implicated via orthology, IEA based on Tgfbr1 (Rno)
- trps1 (trichorhinophalangeal syndrome I): implicated via orthology, IEA based on TRPS1 (Hsa)

Further genes annotated to more specific terms (244):
abcc9, acana, acanb, acp5a, acp5b, acvr2aa, acvr2ab, adamtsl2, aff3, agps, alp3, alpi.1, alpi.2, ano5a, ano5b, arsh, b3galt6, b3gat3, bgna, bgnb, bmp1a, bmp1b, bnip1a, bnip1b, bpnt2,
cant1a, cant1b, ccdc134, ccn2b, ccn6, cdkn1ca, cdkn1cb, cebpb, cep120, cfap410, cog4, col11a1a, col11a1b, col1a1a, col1a1b, col1a2, creb3l1, crtap, ctsk, ddr2a, ddr2b, ddrgk1, dync2h1, dync2i1, dync2i2,
dync2li1, dynlt2b, ebp, efl1, eif2ak3, eif6, eri1, exoc6b, ext1a, ext1b, ext1c, ext2, fam111a.1, fam111a.2, far1, fbn1, fgf4, fgfr1a, fgfr1b, fgfr3, fig4a, fkbp10a, fkbp10b, fn1a, fn1b,
fzd2, gata3, gdf5, gna12a, gna13a, gna13b, gna14, gna15.1, gna15.2, gnai1, gnai2a, gnai2b, gnai3, gnaia, gnal, gnao1a, gnao1b, gnas, gnat1, gnat2, gnav1, gnpat, gnpat2, gpc6a, gpc6b,
gpx4a, gpx4b, hapln1a, hapln1b, hdac6, hhat, ifitm5, ift140, ift172, ift52, ift80, ift81, igf1, igfbp3, ihha, ihhb, intu, kcnj8, kdelr2a, kdelr2b, kif22, lbr, lmbr1, lonp1, lrp5,
lrrk1, ltbp3, map3k7, mapk1, mbtps1, mbtps2, mesd, mims1a, mims1b, mitfa, mitfb, msmo1, msx2a, msx2b, mtap, mymk, nansa, nansb, nek1, nmnat1, npr2, nsdhl, p3h1, p4hb, papss2a,
papss2b, pcnt, pcyt1aa, pcyt1ab, pde4d, pes1, pex5, pex7, phldb1a, phldb1b, pisd, plcb3, plod2, pop1, ppib, prkar1aa, prkar1ab, prkg2, pthlha, pthlhb, ptpn11a, ptpn11b, rab10, rab12, rab13,
rab33ba, rab3aa, rab3ab, rab3b, rab3db, rab8a, rab8b, rbm10, rmp64, rmrp, rpl10, rpl13, rpl3, runx2a, runx2b, sbds, sec24d, serpinf1, serpinh1a, serpinh1b, sgms2a, sgms2b, sh3bp2, sh3pxd2b, shox2,
si:ch211-185a18.2, si:dkey-243i1.1, sik3, slc13a1, slc35b2, slc35d1a, slc35d1b, slc39a13, smad4a, smad4b, smarcad1a, smarcad1b, smarcal1, smpd3, sox11a, sox11b, sox9a, sox9b, sp7, sparc, spred2a, spred2b, srp54, suco, tbce,
tbxas1, tent5aa, tent5ab, tfr1a, tfr1b, tgds, tmem38b, tonsl, trappc2, trip11, trpv4, ttc21b, tyrobp, ufsp2, wdr19, wdr35, wnt1, wnt7aa, xylt1
